Organism: Homo sapiens
Source: Rat Genome Database disease ontology annotations
Evidence codes: EXP inferred from experiment; IAGP association of genotype and phenotype

Genes annotated directly (1):
- CDC73 (cell division cycle 73): EXP from CTD; IAGP from ClinVar; IAGP from OMIM; 7 more

Disease: Hyperparathyroidism 2
Identifier: DOID:9002327
Synonyms: cystic parathyroid adenoma; Familial Cystic Parathyroid Adenomatosis; Familial Primary Hyperparathyroidism with Multiple Ossifying Jaw Fibromas; Hpt-Jt; HRPT2; HYPERPARATHYROIDISM 2 WITH JAW TUMORS
Parent terms: is a fibroma; is a primary hyperparathyroidism; is a jaw cancer; is a adenoma; is a Parathyroid Neoplasms
